Organism: Mus musculus
Source: Gene Ontology annotations
Aspect: biological process
Evidence codes: IDA direct assay; IMP mutant phenotype

Genes annotated directly (4):
- Agt (angiotensinogen): acts upstream of or within, IDA (occurs in aorta) PMID:10425188
- Cyp2j5 (cytochrome P450, family 2, subfamily j, polypeptide 5): acts upstream of or within, IMP PMID:18716027
- G6pdx (glucose-6-phosphate dehydrogenase X-linked): acts upstream of or within, IMP PMID:15998684
- Rhoa (ras homolog family member A): acts upstream of or within, IMP PMID:24335996

GO term: angiotensin-mediated vasoconstriction involved in regulation of systemic arterial blood pressure
The decrease in blood vessel diameter as a result of the release of angiotensin into the blood stream.
Identifier: GO:0001998
Synonyms: angiotensin mediated vasoconstriction during blood pressure regulation; angiotensin mediated vasoconstriction involved in regulation of systemic arterial blood pressure
Parent terms: is a positive regulation of systemic arterial blood pressure; is a vasoconstriction; part of maintenance of blood vessel diameter homeostasis by renin-angiotensin
